Amyotrophic lateral sclerosis
Homo sapiens, miEAA, MNDR precursor

microRNAs (541):
hsa-mir-885, hsa-mir-1322, hsa-mir-143, hsa-mir-129-1, hsa-mir-646, hsa-mir-30d, hsa-mir-548a-1, hsa-mir-199a-2, hsa-mir-3179-1, hsa-mir-153-2, hsa-mir-489, hsa-mir-1180, hsa-mir-575, hsa-mir-147b, hsa-mir-1825, hsa-mir-602, hsa-mir-4745, hsa-mir-511, hsa-mir-485, hsa-mir-550a-3, hsa-mir-150, hsa-mir-138-1, hsa-mir-599, hsa-mir-1-1, hsa-mir-671,
hsa-mir-31, hsa-mir-9-1, hsa-mir-376c, hsa-mir-370, hsa-mir-181d, hsa-mir-657, hsa-mir-24-1, hsa-mir-518e, hsa-mir-4485, hsa-mir-361, hsa-mir-296, hsa-mir-194-1, hsa-mir-658, hsa-mir-517c, hsa-mir-371a, hsa-mir-181a-2, hsa-mir-509-3, hsa-mir-329-1, hsa-mir-516a-2, hsa-mir-487b, hsa-mir-378g, hsa-mir-33a, hsa-mir-214, hsa-mir-548b, hsa-mir-34b,
hsa-mir-124-1, hsa-mir-493, hsa-mir-579, hsa-mir-378f, hsa-mir-133a-2, hsa-mir-1273c, hsa-mir-548a-2, hsa-mir-520g, hsa-mir-125b-1, hsa-mir-1297, hsa-mir-325, hsa-mir-640, hsa-mir-128-1, hsa-mir-30e, hsa-mir-642b, hsa-mir-1302-8, hsa-mir-499b, hsa-mir-1245a, hsa-mir-222, hsa-mir-3619, hsa-mir-92a-2, hsa-mir-1285-1, hsa-mir-1302-4, hsa-mir-376a-1, hsa-mir-450a-1,
hsa-mir-21, hsa-mir-495, hsa-mir-410, hsa-mir-514a-2, hsa-mir-500a, hsa-mir-103a-1, hsa-mir-518a-2, hsa-mir-96, hsa-mir-550a-2, hsa-mir-144, hsa-mir-141, hsa-mir-15b, hsa-mir-4707, hsa-mir-516b-1, hsa-mir-301a, hsa-mir-342, hsa-mir-324, hsa-let-7g, hsa-mir-339, hsa-mir-1296, hsa-let-7d, hsa-mir-513b, hsa-mir-338, hsa-mir-654, hsa-mir-30c-2,
hsa-mir-518b, hsa-mir-502, hsa-mir-221, hsa-mir-541, hsa-mir-302d, hsa-mir-1181, hsa-mir-191, hsa-mir-200b, hsa-mir-550b-1, hsa-mir-19a, hsa-mir-661, hsa-mir-154, hsa-mir-1245b, hsa-mir-492, hsa-mir-187, hsa-mir-200a, hsa-mir-149, hsa-mir-139, hsa-mir-302b, hsa-mir-603, hsa-mir-1234, hsa-mir-632, hsa-mir-642a, hsa-mir-1285-2, hsa-mir-197,
hsa-mir-101-1, hsa-mir-544b, hsa-mir-521-2, hsa-mir-935, hsa-mir-569, hsa-mir-548c, hsa-mir-1233-1, hsa-mir-3163, hsa-mir-129-2, hsa-mir-215, hsa-mir-133a-1, hsa-mir-33b, hsa-mir-1249, hsa-mir-1303, hsa-mir-182, hsa-mir-4787, hsa-mir-134, hsa-mir-3130-1, hsa-mir-375, hsa-mir-938, hsa-mir-4740, hsa-mir-192, hsa-mir-367, hsa-mir-564, hsa-mir-542,
hsa-mir-633, hsa-mir-130b, hsa-mir-142, hsa-mir-138-2, hsa-mir-617, hsa-mir-3151, hsa-mir-378d-2, hsa-mir-941-4, hsa-mir-32, hsa-mir-612, hsa-mir-708, hsa-mir-506, hsa-mir-340, hsa-mir-124-3, hsa-mir-153-1, hsa-mir-487a, hsa-mir-591, hsa-mir-384, hsa-mir-217, hsa-mir-211, hsa-mir-550b-2, hsa-mir-423, hsa-mir-1827, hsa-mir-103b-2, hsa-mir-490,
hsa-mir-616, hsa-mir-378e, hsa-mir-582, hsa-mir-196b, hsa-mir-514a-1, hsa-mir-212, hsa-mir-576, hsa-mir-103b-1, hsa-mir-99a, hsa-mir-409, hsa-let-7a-3, hsa-mir-381, hsa-mir-539, hsa-let-7a-2, hsa-mir-4649, hsa-mir-660, hsa-mir-509-1, hsa-mir-516b-2, hsa-mir-574, hsa-mir-126, hsa-mir-450a-2, hsa-mir-302e, hsa-mir-302a, hsa-mir-622, hsa-mir-9-3,
hsa-mir-376a-2, hsa-mir-668, hsa-mir-297, hsa-mir-941-1, hsa-mir-621, hsa-mir-300, hsa-mir-20a, hsa-mir-205, hsa-mir-210, hsa-mir-641, hsa-mir-378i, hsa-mir-608, hsa-mir-302c, hsa-mir-95, hsa-mir-146a, hsa-let-7a-1, hsa-mir-3179-3, hsa-mir-1299, hsa-mir-323b, hsa-mir-431, hsa-mir-619, hsa-mir-523, hsa-mir-1258, hsa-mir-136, hsa-mir-519a-1,
hsa-mir-520b, hsa-mir-106b, hsa-mir-365a, hsa-mir-504, hsa-mir-379, hsa-mir-196a-2, hsa-mir-181a-1, hsa-mir-100, hsa-mir-4701, hsa-mir-24-2, hsa-mir-548a-3, hsa-mir-744, hsa-mir-3179-2, hsa-mir-933, hsa-mir-34a, hsa-mir-193b, hsa-mir-1227, hsa-mir-589, hsa-mir-2355, hsa-mir-433, hsa-mir-711, hsa-mir-513a-2, hsa-mir-570, hsa-mir-7-2, hsa-mir-600,
hsa-mir-513c, hsa-mir-18b, hsa-mir-148a, hsa-mir-124-2, hsa-mir-598, hsa-mir-605, hsa-mir-550a-1, hsa-mir-512-1, hsa-mir-330, hsa-mir-99b, hsa-mir-544a, hsa-mir-27b, hsa-mir-517a, hsa-mir-503, hsa-mir-494, hsa-mir-498, hsa-mir-1260a, hsa-mir-512-2, hsa-mir-1207, hsa-mir-627, hsa-mir-22, hsa-mir-188, hsa-mir-335, hsa-mir-146b, hsa-mir-572,
hsa-mir-199b, hsa-mir-624, hsa-mir-1202, hsa-mir-449a, hsa-mir-199a-1, hsa-mir-483, hsa-mir-718, hsa-mir-301b, hsa-mir-450b, hsa-mir-181c, hsa-mir-625, hsa-mir-26a-1, hsa-mir-29c, hsa-mir-615, hsa-mir-195, hsa-mir-1302-5, hsa-mir-520c, hsa-let-7i, hsa-mir-331, hsa-mir-515-1, hsa-mir-491, hsa-mir-135a-2, hsa-mir-29b-1, hsa-mir-4725, hsa-mir-374b,
hsa-mir-92a-1, hsa-mir-519b, hsa-mir-524, hsa-mir-614, hsa-mir-362, hsa-mir-519d, hsa-mir-320e, hsa-mir-513a-1, hsa-mir-183, hsa-mir-651, hsa-mir-1233-2, hsa-mir-382, hsa-mir-571, hsa-mir-208a, hsa-mir-628, hsa-mir-145, hsa-mir-380, hsa-mir-508, hsa-mir-432, hsa-mir-122, hsa-mir-507, hsa-mir-218-1, hsa-mir-521-1, hsa-mir-629, hsa-mir-659,
hsa-mir-454, hsa-mir-527, hsa-mir-135b, hsa-mir-455, hsa-mir-28, hsa-mir-337, hsa-mir-299, hsa-mir-597, hsa-mir-526a-1, hsa-mir-10a, hsa-mir-590, hsa-mir-567, hsa-mir-425, hsa-mir-922, hsa-mir-449c, hsa-mir-9-2, hsa-mir-1302-2, hsa-mir-519e, hsa-mir-155, hsa-mir-1231, hsa-mir-106a, hsa-mir-320c-1, hsa-mir-216b, hsa-mir-302f, hsa-mir-520d,
hsa-mir-3130-2, hsa-mir-647, hsa-mir-874, hsa-mir-4306, hsa-mir-218-2, hsa-mir-601, hsa-mir-320d-1, hsa-mir-1250, hsa-mir-29a, hsa-mir-4299, hsa-mir-648, hsa-mir-941-3, hsa-mir-561, hsa-mir-30c-1, hsa-mir-421, hsa-mir-135a-1, hsa-mir-551b, hsa-mir-92b, hsa-mir-193a, hsa-mir-429, hsa-mir-1183, hsa-mir-766, hsa-mir-23a, hsa-mir-103a-2, hsa-mir-501,
hsa-mir-1236, hsa-mir-130a, hsa-mir-105-1, hsa-mir-593, hsa-mir-510, hsa-mir-1909, hsa-mir-27a, hsa-mir-1224, hsa-mir-944, hsa-mir-767, hsa-mir-942, hsa-mir-1-2, hsa-mir-758, hsa-mir-424, hsa-mir-128-2, hsa-mir-10b, hsa-mir-373, hsa-mir-185, hsa-mir-1228, hsa-mir-323a, hsa-mir-662, hsa-mir-206, hsa-mir-552, hsa-mir-769, hsa-mir-328,
hsa-mir-4763, hsa-mir-7-1, hsa-mir-194-2, hsa-mir-374a, hsa-mir-125a, hsa-mir-525, hsa-mir-611, hsa-mir-637, hsa-mir-3613, hsa-mir-596, hsa-mir-889, hsa-mir-1323, hsa-mir-148b, hsa-mir-520e, hsa-mir-514a-3, hsa-mir-675, hsa-mir-505, hsa-mir-26a-2, hsa-mir-378b, hsa-mir-3186, hsa-mir-515-2, hsa-mir-223, hsa-mir-16-2, hsa-mir-1247, hsa-mir-520f,
hsa-mir-3148, hsa-mir-365b, hsa-mir-1305, hsa-mir-202, hsa-mir-25, hsa-mir-378h, hsa-mir-556, hsa-mir-548d-1, hsa-mir-140, hsa-mir-371b, hsa-mir-873, hsa-mir-320b-1, hsa-let-7f-2, hsa-mir-500b, hsa-mir-105-2, hsa-mir-196a-1, hsa-mir-181b-1, hsa-mir-93, hsa-mir-663a, hsa-mir-610, hsa-mir-224, hsa-mir-452, hsa-mir-378d-1, hsa-let-7f-1, hsa-mir-449b,
hsa-mir-522, hsa-mir-518a-1, hsa-let-7b, hsa-mir-181b-2, hsa-mir-1302-7, hsa-mir-1229, hsa-mir-411, hsa-mir-650, hsa-mir-98, hsa-mir-526a-2, hsa-mir-20b, hsa-mir-765, hsa-mir-204, hsa-mir-29b-2, hsa-mir-509-2, hsa-mir-1302-6, hsa-mir-526b, hsa-mir-186, hsa-mir-372, hsa-mir-1302-1, hsa-mir-30a, hsa-mir-378a, hsa-mir-378c, hsa-mir-1302-3, hsa-mir-4716,
hsa-mir-190a, hsa-mir-1256, hsa-mir-635, hsa-mir-320c-2, hsa-mir-519a-2, hsa-mir-557, hsa-mir-23b, hsa-mir-499a, hsa-mir-298, hsa-mir-497, hsa-mir-488, hsa-mir-125b-2, hsa-mir-519c, hsa-mir-532, hsa-mir-132, hsa-mir-200c, hsa-mir-630, hsa-mir-369, hsa-mir-548d-2, hsa-mir-376b, hsa-mir-19b-2, hsa-mir-377, hsa-mir-1915, hsa-mir-26b, hsa-mir-451b,
hsa-mir-887, hsa-mir-16-1, hsa-mir-320d-2, hsa-mir-15a, hsa-mir-190b, hsa-mir-516a-1, hsa-mir-652, hsa-mir-1286, hsa-mir-3940, hsa-mir-18a, hsa-mir-34c, hsa-mir-1179, hsa-mir-584, hsa-mir-208b, hsa-mir-151a, hsa-mir-1287, hsa-mir-520a, hsa-mir-17, hsa-let-7c, hsa-mir-7-3, hsa-mir-320b-2, hsa-mir-518c, hsa-mir-101-2, hsa-mir-545, hsa-mir-19b-1,
hsa-let-7e, hsa-mir-1301, hsa-mir-383, hsa-mir-1293, hsa-mir-329-2, hsa-mir-1266, hsa-mir-520h, hsa-mir-655, hsa-mir-1271, hsa-mir-216a, hsa-mir-127, hsa-mir-30b, hsa-mir-152, hsa-mir-518f, hsa-mir-363, hsa-mir-345
